# Chloracne

Organism: Rattus norvegicus
Source: Rat Genome Database disease ontology annotations
Evidence codes: ISO sequence orthology

ACNE-like skin eruptions caused by exposure to CHLORINE-containing compounds. Exposure can be by inhalation, ingestion, or through the skin. Chloracne is often seen in people who have occupational contact with chlorinated pesticides, wood preservatives, and sealants.

Genes annotated directly (33):
- Ahnak (AHNAK nucleoprotein): ISO from CTD PMID:17101203
- Ankrd55 (ankyrin repeat domain 55): ISO from CTD PMID:17101203
- Btg2 (BTG anti-proliferation factor 2): ISO from CTD PMID:17101203
- Cd28 (Cd28 molecule): ISO from CTD PMID:17101203
- Cdk6 (cyclin-dependent kinase 6): ISO from CTD PMID:17101203
- Cdkn1b (cyclin-dependent kinase inhibitor 1B): ISO from CTD PMID:17101203
- Crem (cAMP responsive element modulator): ISO from CTD PMID:17101203
- Cx3cr1 (C-X3-C motif chemokine receptor 1): ISO from CTD PMID:17101203
- Cycs (cytochrome c, somatic): ISO from CTD PMID:17101203
- Egfr (epidermal growth factor receptor): ISO from CTD PMID:21237254
- Eppk1 (epiplakin 1): ISO from CTD PMID:17101203
- Frmd3 (FERM domain containing 3): ISO from CTD PMID:17101203
- Gadd45a (growth arrest and DNA-damage-inducible, alpha): ISO from CTD PMID:17101203
- Gstm1 (glutathione S-transferase mu 1): ISO from CTD PMID:17101203
- Gstm5 (glutathione S-transferase, mu 5): ISO from CTD PMID:17101203
- Hba-a1 (hemoglobin alpha, adult chain 1): ISO from CTD PMID:17101203
- Hba-a2 (hemoglobin alpha, adult chain 2): ISO from CTD PMID:17101203
- Hbb-b1 (hemoglobin, beta adult major chain): ISO from CTD PMID:17101203
- Hbb-bs (hemoglobin, beta adult s chain): ISO from CTD PMID:17101203
- Hbg1 (hemoglobin subunit gamma 1): ISO from CTD PMID:17101203
- Ints13 (integrator complex subunit 13): ISO from CTD PMID:17101203
- Itgb2 (integrin subunit beta 2): ISO from CTD PMID:17101203
- Krt17 (keratin 17): ISO from CTD PMID:21237254
- Nt5c3a (5'-nucleotidase, cytosolic IIIA): ISO from CTD PMID:17101203
- Osm (oncostatin M): ISO from CTD PMID:17101203
- Ptger4 (prostaglandin E receptor 4): ISO from CTD PMID:17101203
- Rab11a (RAB11a, member RAS oncogene family): ISO from CTD PMID:17101203
- Rpa1 (replication protein A1): ISO from CTD PMID:17101203
- Rsu1 (Ras suppressor protein 1): ISO from CTD PMID:17101203
- Serpinb9 (serpin family B member 9): ISO from CTD PMID:17101203
- Tgm1 (transglutaminase 1): ISO from CTD PMID:21237254
- Tob1 (transducer of ErbB-2.1): ISO from CTD PMID:17101203
- Zfp683 (zinc finger protein 683): ISO from CTD PMID:17101203

Identifier: DOID:9001341
Synonyms: Chlorine Acne
Parent terms: is a Acneiform Eruptions
